# GGCGGAG

Organism: Rattus norvegicus
Source: miEAA, miRBase Seed family mature

microRNAs (1):
- rno-miR-25-5p
